West Nile fever
Rattus norvegicus, Rat Genome Database disease ontology annotations

A viral infectious disease that results in infection, has material basis in West Nile virus (Orthoflavivirus nilense), which is transmitted by Culex and transmitted by Aedes mosquitoes. The infection has symptom fever, has symptom sore throat, has symptom headache, has symptom body ache, has symptom nausea, has symptom maculopapular rash and has symptom vomiting.

Identifier: DOID:2366
Synonyms: West Nile fever meningitis; West Nile Fever meningoencephalitis; West Nile Fever Myelitis; WEST NILE VIRUS, SUSCEPTIBILITY TO
Parent terms: is a Flavivirus Infections; is a Arbovirus Encephalitis
Child terms with annotated genes: West Nile encephalitis (6)
Evidence codes: ISO sequence orthology

Genes annotated directly (5):
- Rfc1 (replication factor C subunit 1): susceptibility, ISO PMID:21881118
- S100b (S100 calcium binding protein B): ISO PMID:19790244
- Irf5 (interferon regulatory factor 5): disease progression, ISO PMID:25031348
- Mavs (mitochondrial antiviral signaling protein): severity, ISO PMID:28094802
- Ccr5 (C-C motif chemokine receptor 5): ISO from CTD | susceptibility, ISO from OMIM

Further genes annotated to more specific terms (6):
- Rig1 (RNA sensor RIG-1)
- Rnasel (ribonuclease L)
- Tlr3 (toll-like receptor 3)
- Sting1 (stimulator of interferon response cGAMP interactor 1)
- Lcn2 (lipocalin 2)
- Ifih1 (interferon induced with helicase C domain 1)
